Organism: Macaca mulatta
Source: Gene Ontology annotations
Aspect: molecular function
Evidence codes: IEA electronic annotation

Genes annotated directly (1):
- SCLY: enables, IEA

GO term: selenocysteine lyase activity
Catalysis of the reaction: L-selenocysteine + reduced acceptor = hydrogen selenide + L-alanine + acceptor.
Identifier: GO:0009000
Parent terms: is a carbon-sulfur lyase activity
